Organism: Homo sapiens
Source: miEAA, miRWalk Pathways mature

microRNAs (112):
hsa-let-7a-5p hsa-let-7b-5p hsa-let-7d-5p hsa-let-7e-5p hsa-miR-1-3p hsa-miR-100-5p hsa-miR-101-3p hsa-miR-103a-3p hsa-miR-106b-5p hsa-miR-107 hsa-miR-10b-5p hsa-miR-122-5p hsa-miR-1226-5p hsa-miR-1227-3p hsa-miR-124-3p hsa-miR-125b-5p hsa-miR-1271-5p hsa-miR-128-3p hsa-miR-1296-5p hsa-miR-130a-3p hsa-miR-130b-3p hsa-miR-132-3p hsa-miR-145-5p hsa-miR-148b-3p hsa-miR-149-5p
hsa-miR-150-5p hsa-miR-155-5p hsa-miR-15a-5p hsa-miR-15b-5p hsa-miR-16-5p hsa-miR-17-5p hsa-miR-181a-5p hsa-miR-183-5p hsa-miR-185-5p hsa-miR-186-5p hsa-miR-18a-3p hsa-miR-18a-5p hsa-miR-191-5p hsa-miR-192-5p hsa-miR-193a-3p hsa-miR-193b-3p hsa-miR-196a-5p hsa-miR-19a-3p hsa-miR-19b-3p hsa-miR-200c-3p hsa-miR-204-5p hsa-miR-20a-5p hsa-miR-21-5p hsa-miR-210-3p hsa-miR-214-3p
hsa-miR-215-5p hsa-miR-218-5p hsa-miR-221-3p hsa-miR-222-3p hsa-miR-224-5p hsa-miR-23a-3p hsa-miR-23b-3p hsa-miR-24-3p hsa-miR-25-3p hsa-miR-26a-5p hsa-miR-26b-5p hsa-miR-27b-3p hsa-miR-296-3p hsa-miR-29a-3p hsa-miR-29c-3p hsa-miR-30a-3p hsa-miR-30a-5p hsa-miR-30c-2-3p hsa-miR-30c-5p hsa-miR-30e-3p hsa-miR-320a-3p hsa-miR-320b hsa-miR-324-3p hsa-miR-331-3p hsa-miR-335-5p
hsa-miR-339-5p hsa-miR-33a-5p hsa-miR-342-3p hsa-miR-34a-5p hsa-miR-365a-3p hsa-miR-374b-5p hsa-miR-375-3p hsa-miR-378a-3p hsa-miR-378a-5p hsa-miR-3943 hsa-miR-421 hsa-miR-423-3p hsa-miR-423-5p hsa-miR-425-5p hsa-miR-4326 hsa-miR-455-3p hsa-miR-484 hsa-miR-503-5p hsa-miR-505-3p hsa-miR-615-3p hsa-miR-642a-5p hsa-miR-652-3p hsa-miR-657 hsa-miR-7-5p hsa-miR-744-5p
hsa-miR-760 hsa-miR-769-3p hsa-miR-769-5p hsa-miR-877-3p hsa-miR-877-5p hsa-miR-9-5p hsa-miR-92a-3p hsa-miR-92b-3p hsa-miR-93-5p hsa-miR-941 hsa-miR-98-5p hsa-miR-99a-3p

microRNA set: hsa04142 Lysosome
